Organism: Homo sapiens
Source: DisGeNET, all sources
Class: Finding

Score 0.1 to 0.3 (211):
ACTB, ARHGAP4, ATP2B3, ATP6V1B2, ATRX, KIF1A, BBS1, BBS2, BCS1L, BRAF, CACNA1A, CAMK4, CAMK2A, CAMK2B, CDC42, CHD3, CLCN4, CLN5, COL4A1, COL6A1, DCC, DDX3X, DYRK1A, PHC1, EEF1A2,
CELSR2, EIF2S3, EP300, BPTF, FOXG1, FLG, FMR1, GABRA1, GFAP, GJA1, GJB2, GNAS, GNB1, GRIN2B, GRM7, BRF1, HNRNPK, HNRNPU, KCNB1, KCNQ2, KCNQ3, KIF11, KRAS, MAOA, MECP2,
MEF2C, KMT2A, NBN, NFIB, NFIX, NHS, PAK3, PMS2, PTCH1, PTEN, PTPN11, PURA, RAC3, RAD21, DPF2, RIT1, SCN1A, SCN2A, SGSH, SLC2A1, SLC6A8, SOX11, SPG7, STXBP1, SYT1,
TAF1, TCF4, TCF20, TUB, UBE3A, UBTF, XPA, ZNF711, ZNF142, PCGF2, TUBA1A, BRPF1, KAT6A, KMT2D, CHAF1B, KDM5C, SMC1A, NAA10, STX7, CUL4B, CASK, SYNGAP1, HERC1, WASF1, ASH2L,
SMC3, ADGRG1, RUBCN, TMEM94, KIAA0586, SEC24D, MED12, ABCC9, HUWE1, PQBP1, ZBTB18, SLC9A6, DEAF1, MTHFS, RAI1, ZMYND11, MSL3, POLR3A, WDR45, WDR37, DHX30, ZNF292, POGZ, EXOC6B, PACS2,
SATB2, MED13L, HAAO, KAT6B, CDK20, NIPBL, RTTN, SIN3A, AUTS2, FBXL3, FOXP1, AHDC1, ANKRD11, SCAPER, KCNK4, SEPSECS, WAC, ACTL6B, CINP, LARP7, OTUD6B, BCL11A, NLGN3, INO80, PIGX,
SETD5, ZNF407, TENM3, NGLY1, CPAP, HDAC8, KMT2E, PCDHB4, FERRY3, MCOLN1, THAP11, GATAD2B, TBC1D24, PRR12, ARID1B, COG6, DHX37, CHD8, KMT2C, MPP4, TRAPPC11, IFIH1, PCDH15, GNPTAB, CEP97,
BBS10, EHMT1, TRPM3, CENPT, TRIM8, ISCA1, C19orf12, TRAF7, UTP23, MFSD2A, CEP19, SHANK3, TICRR, TMEM67, MTSS2, MYOCD, SCAMP4, ADAT3, C12orf57, ZNF526, MED12L, TANGO2, HGSNAT, VPS13B, BBS12,
EBF3, ZDHHC24, ASPM, FAM177A1, KANSL1, CCDST, KIF7, ST20-MTHFS, EP300-AS1, SCN1A-AS1, SNHG14

Disease: Poor school performance
UMLS: C1843367
